microRNA set: RP4-665N4.8
Species: Homo sapiens
Database: miEAA, NPInter mature

microRNAs (1):
hsa-miR-154-3p
